nephric duct development
Mus musculus, Gene Ontology annotations

The process whose specific outcome is the progression of a nephric duct over time, from its initial formation to a mature structure. A nephric duct is a tube that drains a primitive kidney.

Identifier: GO:0072176
Parent terms: is a tube development; is a kidney epithelium development
Child terms with annotated genes: mesonephric duct development (13); nephric duct morphogenesis (14)
Aspect: biological process
Evidence codes: IMP mutant phenotype

Genes annotated directly (1):
- Hnf1b (HNF1 homeobox B): acts upstream of or within, IMP PMID:20040500

Further genes annotated to more specific terms (17):
Gata3, Bmp4, Mir217, Gpc3, Wnt9b, Pkd1, Epha4, Efnb2, Osr1, Lhx1, Pkd2, Mir216b, Pax2, Wnt11, Epha7, Mir216a, Greb1l
